# partial lipodystrophy

Organism: Rattus norvegicus
Source: Alliance of Genome Resources disease annotations
Evidence codes: IEA electronic annotation

A lipodystrophy that is characterized by partial loss of adipose tissue.

Associated genes (1):
- Lmnb2 (lamin B2): implicated via orthology, IEA based on LMNB2 (Hsa)

Further genes annotated to more specific terms (11):
- Adra2a (adrenoceptor alpha 2A)
- Cav1 (caveolin 1)
- Cidec (cell death-inducing DFFA-like effector c)
- Lipe (lipase E, hormone sensitive type)
- Lmna (lamin A/C)
- Lmnb1 (lamin B1)
- Notch3 (notch receptor 3)
- Plaat3 (phospholipase A and acyltransferase 3)
- Plin1 (perilipin 1)
- Pparg (peroxisome proliferator-activated receptor gamma)
- Zmpste24 (zinc metallopeptidase STE24)

Identifier: DOID:0080299
Synonyms: APLD; Barraquer-Simons Syndrome; Lipodystrophy, Cephalothoracic Type; partial lipodystrophy, acquired; progressive partial lipodystrophy
Parent terms: is a lipodystrophy
Child terms with annotated genes: familial partial lipodystrophy (12)
